GO term: oxidoreductase activity, acting on a sulfur group of donors, disulfide as acceptor
Species: Saccharomyces cerevisiae S288C
Database: Gene Ontology annotations
Description: Catalysis of an oxidation-reduction (redox) reaction in which a sulfur-containing group acts as a hydrogen or electron donor and reduces disulfide.
Identifier: GO:0016671
Synonyms: oxidoreductase activity, acting on sulphur group of donors, disulphide as acceptor
Parent terms: is a oxidoreductase activity, acting on a sulfur group of donors
Child terms with annotated genes: phosphoadenylyl-sulfate reductase (thioredoxin) activity (1); peptide-methionine (S)-S-oxide reductase activity (1); protein-disulfide reductase (glutathione) activity (3); peptide-methionine (R)-S-oxide reductase activity (1); L-methionine (S)-S-oxide reductase activity (1); L-methionine (R)-S-oxide reductase activity (1)
Aspect: molecular function
Evidence codes: IEA electronic annotation

Genes annotated directly (1):
- MXR2 (peptide-methionine (R)-S-oxide reductase): enables, IEA

Further genes annotated to more specific terms (6):
- EPS1 (protein disulfide isomerase EPS1)
- EUG1 (protein disulfide isomerase EUG1)
- MET16 (phosphoadenylyl-sulfate reductase (thioredoxin))
- MPD1 (protein disulfide isomerase MPD1)
- MXR1 (peptide-methionine-S-sulfoxide reductase)
- YKL069W (L-methionine (R)-S-oxide reductase)
